Curated Gene Ontology annotations of one organism
Evidence codes: IDA direct assay

endo-1,4-beta-xylanase activity (molecular function, GO:0031176)
- xynSW3 (Endo-1,4-beta-xylanase): enables, IDA PMID:24197520

Organism: Streptomyces sp. SWU10
